# sensitization

Organism: Drosophila melanogaster
Source: Gene Ontology annotations
Aspect: biological process
Evidence codes: IMP mutant phenotype

An increased in a behavioral response to a repeated stimulus. For example, a shock to the tail of the marine snail Aplysia, to which the snail responds by withdrawing its gill, will result in increased gill withdrawal the next time the skin is touched.

Genes annotated directly (1):
- Btk (Bruton tyrosine kinase): involved in, IMP PMID:17464798

Identifier: GO:0046960
Parent terms: is a nonassociative learning
